gliomatosis cerebri
Homo sapiens, Harmonizome dataset DISEASES Text-mining Gene-Disease Association Evidence Scores

Set type: disease
Association: gene-disease associations from automated text-mining of biomedical literature
Measurement: association by text-mining

Genes (34):
- IDH1 (isocitrate dehydrogenase (NADP(+)) 1)
- NES (nestin)
- GFAP (glial fibrillary acidic protein)
- TP53 (tumor protein p53)
- IDH2 (isocitrate dehydrogenase (NADP(+)) 2)
- KIAA1549 (KIAA1549)
- OLIG2 (oligodendrocyte transcription factor 2)
- INA (internexin neuronal intermediate filament protein alpha)
- PTEN (phosphatase and tensin homolog)
- MON1A (MON1 vesicular trafficking associated A)
- PMS2 (PMS1 homolog 2, mismatch repair system component)
- MDM2 (MDM2 proto-oncogene)
- MSH2 (mutS homolog 2)
- CD79B (CD79b molecule)
- MSH6 (mutS homolog 6)
- FGFR4 (fibroblast growth factor receptor 4)
- VEGFA (vascular endothelial growth factor A)
- RNASE2 (ribonuclease A family member 2)
- L1CAM (L1 cell adhesion molecule)
- FABP3 (fatty acid binding protein 3)
- GALC (galactosylceramidase)
- SLC5A7 (solute carrier family 5 member 7)
- EGFR (epidermal growth factor receptor)
- DCX (doublecortin)
- AGO2 (argonaute RISC catalytic component 2)
- MLH1 (mutL homolog 1)
- NF1 (neurofibromin 1)
- S100A9 (S100 calcium binding protein A9)
- CD68 (CD68 molecule)
- SOX2 (SRY-box transcription factor 2)
- TNC (tenascin C)
- SMUG1 (single-strand-selective monofunctional uracil-DNA glycosylase 1)
- MAPK3 (mitogen-activated protein kinase 3)
- FGFR1 (fibroblast growth factor receptor 1)
